intestinal gland
Homo sapiens, Harmonizome dataset TISSUES Text-mining Tissue Protein Expression Evidence Scores

Any of the tubular glands of the intestinal mucous membrane. (BRENDA Tissue and Enzyme Source Ontology, BTO_0000640)

Set type: tissue
Association: protein-tissue associations from automated text-mining of biomedical literature
Measurement: association by text-mining

Genes (84):
PPY CCK VNN2 GAST GCG SST OLFM4 DDN ASCL2 HCRTR1 CBLIF AQP8 SLC9A3 FOXO4 NHERF1 PYY EPHB2 LGR5 STC1 TMPRSS15 AFP SFTPD SEMA4B MUC6 ABO
CA3 CHGA IK RDX CFTR LCT GRP AQP3 F2RL1 CD79A SPTLC1 MSN CBX3 SULF2 NOTO GIP MLN SULF1 TCN1 IGHV1-2 LDHAL6B CDX2 FOXO1 KRT19 CBL
EZR GPR176 LYZ LDHAL6A IL12B CA2 AKAP13 MUC2 HCRT AQP4 LAP3 PARP15 AGT HSPA9 LDHB LDHC ALB ALPG ALPL ALPP HAND1 TGFBR1 ARSH LDHA EPCAM
HTT TSPO CSN1S1 ANPEP REN CAT F9 CCL20 MMD
